Relations of Homo sapiens ZAP70 in MSigDB transcription factor motif sets, through Pathway Commons

ZAP70 has its expression controlled by STAT1.